# pontocerebellar hypoplasia type 11

Organism: Drosophila melanogaster
Source: Alliance of Genome Resources disease annotations
Evidence codes: IEA electronic annotation

A pontocerebellar hypoplasia characterized by severely delayed psychomotor development with intellectual disability and poor speech, microcephaly, dysmorphic features, and pontocerebellar hypoplasia on brain imaging that has material basis in homozygous or compound heterozygous mutation in the TBC1D23 gene on chromosome 3q12.1-q12.2.

Associated genes (1):
- TBC1D23 (TBC1 domain family member 23): implicated via orthology, IEA based on TBC1D23 (Hsa)

Identifier: DOID:0112324
Synonyms: PCH11
Parent terms: is a autosomal recessive disease; is a pontocerebellar hypoplasia
